GO term: ADP-glucose pyrophosphatase activity
Species: Homo sapiens
Database: Gene Ontology annotations
Description: Catalysis of the reaction: ADP-glucose + H2O = AMP + glucose-1-phosphate.
Identifier: GO:0080042
Synonyms: ADP-glucose pyrophosphohydrolase activity
Parent terms: is a ADP-sugar pyrophosphatase activity
Aspect: molecular function
Evidence codes: IDA direct assay

Genes annotated directly (1):
- NUDT14 (nudix hydrolase 14): enables, IDA PMID:12429023
